# Polysaccharides

Organism: Homo sapiens
Source: Harmonizome dataset CTD Gene-Chemical Interactions
Set type: chemical
Association: gene-chemical associations by manual literature curation
Measurement: association by literature curation

A biomacromolecule consisting of large numbers of monosaccharide residues linked glycosidically. This term is commonly used only for those containing more than ten monosaccharide residues. (Chemical Entities of Biological Interest Ontology, CHEBI_18154)

Genes (48):
- CASP3 (caspase 3)
- CD40 (CD40 molecule)
- CD80 (CD80 molecule)
- CD83 (CD83 molecule)
- CD86 (CD86 molecule)
- CHUK (component of inhibitor of nuclear factor kappa B kinase complex)
- CREB1 (cAMP responsive element binding protein 1)
- CYBA (cytochrome b-245 alpha chain)
- CYP1A2 (cytochrome P450 family 1 subfamily A member 2)
- CYP2E1 (cytochrome P450 family 2 subfamily E member 1)
- CYP3A4 (cytochrome P450 family 3 subfamily A member 4)
- FBP2 (fructose-bisphosphatase 2)
- FOS (Fos proto-oncogene, AP-1 transcription factor subunit)
- G6PC1 (glucose-6-phosphatase catalytic subunit 1)
- GCK (glucokinase)
- ICAM1 (intercellular adhesion molecule 1)
- IFNG (interferon gamma)
- IGF1R (insulin like growth factor 1 receptor)
- IKBKB (inhibitor of nuclear factor kappa B kinase subunit beta)
- IL10 (interleukin 10)
- IL12A (interleukin 12A)
- IL12B (interleukin 12B)
- IL1B (interleukin 1 beta)
- IL2 (interleukin 2)
- IL6 (interleukin 6)
- INSR (insulin receptor)
- JUN (Jun proto-oncogene, AP-1 transcription factor subunit)
- MAPK1 (mitogen-activated protein kinase 1)
- MAPK14 (mitogen-activated protein kinase 14)
- MAPK3 (mitogen-activated protein kinase 3)
- MAPK8 (mitogen-activated protein kinase 8)
- MAPK9 (mitogen-activated protein kinase 9)
- MPO (myeloperoxidase)
- NFKB1 (nuclear factor kappa B subunit 1)
- NFKBIA (NFKB inhibitor alpha)
- NFKBIB (NFKB inhibitor beta)
- NOS2 (nitric oxide synthase 2)
- NOX4 (NADPH oxidase 4)
- PCK1 (phosphoenolpyruvate carboxykinase 1)
- PFKP (phosphofructokinase, platelet)
- PKLR (pyruvate kinase L/R)
- PPARG (peroxisome proliferator activated receptor gamma)
- PTGS2 (prostaglandin-endoperoxide synthase 2)
- RB1 (RB transcriptional corepressor 1)
- RELA (RELA proto-oncogene, NF-kB subunit)
- TLR4 (toll like receptor 4)
- TNF (tumor necrosis factor)
- VCAM1 (vascular cell adhesion molecule 1)

Link: http://ctdbase.org/detail.go?type=chem&acc=D011134
